# positive regulation of proteasomal ubiquitin-dependent protein catabolic process

Organism: Candida parapsilosis CDC317
Source: Gene Ontology annotations
Aspect: biological process
Evidence codes: IEA electronic annotation

Any process that activates or increases the frequency, rate or extent of the breakdown of a protein or peptide by hydrolysis of its peptide bonds, initiated by the covalent attachment of ubiquitin, and mediated by the proteasome.

Genes annotated directly (3):
- CDC28 (cyclin-dependent serine/threonine-protein kinase): acts upstream of or within, IEA
- OFD1 (oxidative DNA demethylase): acts upstream of or within, IEA
- TOR1 (phosphatidylinositol kinase-related protein kinase): acts upstream of or within, IEA

Identifier: GO:0032436
Synonyms: up regulation of proteasomal ubiquitin-dependent protein catabolic process; up-regulation of proteasomal ubiquitin-dependent protein catabolic process; upregulation of proteasomal ubiquitin-dependent protein catabolic process
Parent terms: is a regulation of proteasomal ubiquitin-dependent protein catabolic process; is a positive regulation of proteasomal protein catabolic process; is a positive regulation of ubiquitin-dependent protein catabolic process
Regulates: positively regulates proteasome-mediated ubiquitin-dependent protein catabolic process
